microRNA set: chr5 107206509 107206620
Species: Rattus norvegicus
Database: miEAA, miRBase Cluster precursor

microRNAs (2):
- rno-mir-31a
- rno-mir-31b
